Organism: Homo sapiens
Source: Harmonizome dataset Pathway Commons Protein-Protein Interactions
Set type: interacting protein
Association: protein-protein associations from low-throughput or high-throughput protein-protein interaction data
Measurement: association by data aggregation

Genes (695):
IST1, VTA1, ARL6IP1, AP1M2, KIF20B, RPS6KA4, VPS52, PPP4R3A, CENPV, PIK3C2B, CTSA, CDC23, BLOC1S2, YKT6, ACOT11, IPCEF1, VPS39, GLYR1, DNMBP, PICK1, TJP2, STAT6, TELO2, PMF1, ARHGEF2,
PTK2, EGFR, NIBAN2, GDI2, TAP1, PIK3R4, ARL8B, OSBPL8, ABR, VAMP8, GRIPAP1, USP9X, SEPTIN2, TAOK3, RINT1, MAPK13, SLC25A33, CHMP1B, RABAC1, ERBB3, ARHGAP8, CPNE1, SMAD2, STX5, SPC25,
KLC1, TRAPPC3, NAAA, OSBP, MVP, VAMP3, SEL1L, GTPBP1, GOLPH3L, ATM, PRKDC, IRF9, RAB5C, LRP10, OXSR1, NCAPG, DGKQ, RIMS1, LRCH4, STARD5, WASHC4, GNAI3, ARL1, FLII, PLIN3,
TRRAP, SNX5, WASF2, BAZ1B, BLOC1S6, RAB8A, CPLX1, PLA2G4A, DNM2, VPS11, ANXA4, TLN2, LSG1, USP8, RABEP1, SEC61G, EPHA2, SEPTIN9, XPO7, CNPY3, WDFY3, STAT1, TP53, MAPK7, RASL11A,
RAC1, RAB19, TSG101, COPG1, RAB14, DCTN3, TRIM28, PLS1, RAB10, TBC1D4, TMED1, COG5, EPS8L3, PLEKHA5, TTI1, APPL2, DYNC1LI1, ZWILCH, ABI1, SNX4, STX4, RACK1, STEAP3, ARHGEF10L, EXOC4,
PLEKHA7, PTK2B, KLC4, PPP1CB, GADD45GIP1, MAPK8IP3, NCSTN, ARF1, MARK2, PLEKHA2, PPP2R1B, ATP6V1H, ATP6V1G1, STXBP3, CDK4, GRB2, CHD3, YIF1A, RAB1B, STXBP2, ERLIN2, PTP4A1, NSMCE3, PHLDA3, LGMN,
TNK1, ATR, RRAS2, FGD4, CTNNB1, GOLIM4, RAB17, URGCP, EPS15, SNX17, UBC, ERGIC1, KNTC1, FRMPD3, GNAI1, EXOC3, SCARB2, NEDD1, VPS16, SCFD2, EXOC1, CHMP1A, PRKAB1, WDFY1, TAP2,
VPS4A, TPX2, FGD3, PHB1, ARL15, RIC8A, GNAI2, TBC1D1, SGK3, PPM1B, SMC1A, PTPN6, RANGAP1, SDF4, PDCD6IP, PSAP, ARFRP1, GM2A, NKIRAS2, DCTN2, CCDC50, HSPA1B, VPS37B, RHOT2, CAB39,
GNAQ, RSF1, NUDC, STK38, RAB3GAP2, HOOK1, CHMP6, ACAP2, AP2M1, PLEKHF2, DNM1L, PPP1R7, ERBIN, TOM1, RABL2A, CHMP5, RANBP17, DST, LANCL1, RABL6, SYNJ2BP, CCND1, HGS, STX7, ZFYVE1,
RAB5A, EPS8, EIF2B3, HIP1R, PLEKHH1, SEPTIN14, SNX12, ERGIC3, SNX15, TMED10, EPB41L5, STAT5B, RAB18, EXOC2, COPB2, SMC4, STX3, SH3GLB1, GOSR2, PPP2R2A, BCAP31, ATP6V1B2, COG4, RHOT1, NF2,
MCM2, AP3S1, KIF5B, STAG1, PPM1A, PLA2G4B, RHOF, IQGAP2, ECSIT, VPS45, DYNC1I2, ASAH1, NF1, ATP6V0C, VPS33B, STAT3, SNX1, SYNRG, SH2D3A, MAPK3, SEC61B, JAK1, FLNB, EPB41L2, PITPNA,
FERMT1, PITPNB, VPS36, PDCD4, EXOC6, ELAVL1, RAB13, CACYBP, DTNBP1, KIFC1, PCYOX1, COPE, SACM1L, MYOF, EXOC7, CISD2, SNX2, STAT5A, TXLNA, ILK, PRKCD, AHNAK, CHMP2A, STARD7, CLTC,
NEU1, SNX9, CFL1, SMC2, SEC22B, VPS4B, TXLNG, ARL5A, RMND1, GOLPH3, SEPTIN7, RALB, VAV2, GOPC, STARD10, DOCK1, TRIM24, MAPK1, CHP1, SNX13, ARHGAP35, GBF1, ARHGAP1, UCHL3, VAPB,
SPTBN1, TAOK1, BLOC1S1, SFT2D2, SLC30A9, MAPKAPK3, CIB1, DYNC1H1, SNF8, LAMP1, VPS26A, RPS6KA5, ZFPL1, ZW10, VAMP7, RANBP1, RAB20, AP2B1, PCTP, CLCN7, ATG3, EIF2B5, RAB25, CTNND1, HCFC1,
ATG5, WASHC2A, PRAF2, HOOK2, RAPGEF4, GAPVD1, ATP6V1C2, WASH2P, PIK3R1, PDS5B, SKP1, PPP5C, SH3GLB2, XPO4, LIN7C, SH3BP1, SEPTIN8, NEK6, CDC42BPB, SNX14, UNC93B1, IQGAP3, LAMP2, GNB1, REPS1,
TNFAIP8, CANX, ACSF2, VPS18, DIDO1, NRAS, KIF1A, DUSP3, ERLIN1, GNAS, BLOC1S4, CSNK1A1, SNX3, ASPSCR1, HTT, MAPKAPK2, ROCK1, ANXA3, SCAMP3, RSU1, MAPK8, TBC1D10B, CSNK2A2, RPS6KA3, EPHB2,
PGAM5, SNX8, PRKAA1, ILKAP, CASK, NRBP1, SCFD1, CDK1, BAIAP2, DOCK5, ANXA11, STX18, SPECC1L, PLEKHG3, EXPH5, FIG4, GOSR1, ATP6V1E1, SELENBP1, ANXA1, AP2A1, BCAP29, BAZ1A, CLTA, CUX1,
RAB33B, AP1S1, DYNC1LI2, MAPRE1, TBC1D9B, PDZD8, MAPK14, EPS8L2, VTI1A, NRF1, ACTN4, VAPA, ARFGEF1, STK39, EIF2B1, STX16, WASL, PIN1, ARCN1, MYO7B, GIGYF2, EXOC5, RAP1GDS1, MAP2K2, SMC3,
ITPK1, SNTB2, ARHGAP17, GRTP1, TUBGCP2, RHEB, PLEC, DIAPH1, SHB, ANXA9, SMAD4, SNAP23, RALA, TRAPPC4, LEMD3, BIN1, AP3M1, CDK5, TBC1D17, ANXA7, VIPAS39, BLOC1S5, PRKAG1, TJP1, RAB23,
DOCK6, CADPS2, FLOT1, ERGIC2, CHD4, VPS51, ANKFY1, WLS, SNX27, CLASP2, PTPN9, SNAP25, SWAP70, PHLDA2, VPS25, TGFBRAP1, CDC42BPG, SEC61A1, AP2A2, RAP2B, DYNLRB1, SNX6, MAP2K4, STAMBPL1, STAM,
RIF1, SNPH, RB1, SYNE2, CDC42SE2, EIF2B2, XPOT, RAP1A, EHD1, ATG7, HLA-C, SFT2D3, CDC5L, ARF6, NAGLU, RACGAP1, GNA11, KHDRBS1, RAB1A, CLPB, TP53BP2, LYN, COG3, CDIPT, HAUS1,
NAPG, VPS33A, ITSN1, COPB1, PDS5A, SCYL1, AP3B1, CALM1, COPZ1, OSBPL3, VPS29, RPS6KA1, GBA1, RAB43, SEPTIN11, BET1, STX12, NEK9, SNX7, TFRC, MTOR, USH1C, MAP2K3, SLC9A7, CALR,
UHRF1, USO1, ANXA6, PPP1CA, RAB5B, MVB12A, AP1G1, TLN1, CPNE3, GALC, BNIP1, ARAP3, RABL3, ANXA2, SNAP29, ATP6V1D, HAX1, ARL8A, AP3D1, RAB3GAP1, VPS35, MYO6, PACSIN2, RIN1, ADAM10,
STX17, PPP1R9B, NUP50, LRBA, RRAS, RAB2A, RAB21, TBC1D15, RTN3, PTPN1, RAB9A, ANAPC7, GAA, RHOA, EXOC8, SH3GL2, PITPNM1, RUFY1, PRKAR2A, ANKRD11, FNBP1L, MAD2L1, SHD, TEC, PLEKHA1,
MON2, NSF, NAPA, TSC1, CDC42, ATP6V1C1, RAB11B, ZWINT, AIDA, SAR1A, MOB1B, ELMO3, OSBPL11, SYK, GOLGA7, PPP2CA, RHOG, LMO7, SEC31A, ATP6V0D1, VASP, VRK1, VAC14, CHEK1, ARAP1,
TM9SF1, DYNLL1, TRAPPC5, KIF2A, SCP2, MAP1S, ARFGEF2, ATP6V1A, SCAMP2, RAB35, EHD4, AGK, GSK3B, RAB7A, CSNK1D, EIF2D, RAN, MOSPD2, HAUS3, KLC2, SCAMP4, PLEK2, PPT1, ULK3, TAGLN2,
BCCIP, CDK11A, PKN2, HLA-B, CNN2, LGR5, SEC23A, PHB2, GOLT1B, SEPTIN10, ARHGEF1, KIF4A, MYH9, OSBPL10, CKAP5, EIF2B4, ARAF, PDCD6, TTC19, VPS28, COMMD3, RAB6A, UBE3A, CLN5, SNAPIN,
DGKK, ANXA5, ARHGEF26, GPRC5A, WASHC5, ADRM1, RBX1, LAMTOR3, AKT1S1, USE1, IQGAP1, STOML2, SIGMAR1, ARHGAP18, DOP1B, HIP1, PSEN1, ARF4, KIF11, ARL2

Gene set: SCAMP1
secretory carrier membrane protein 1. This gene product belongs to the SCAMP family of proteins, which are secretory carrier membrane proteins. They function as carriers to the cell surface in post-golgi recycling pathways. Different family members are highly related products of distinct genes, and are usually expressed together. These findings suggest that these protein family members may function at the same site during vesicular transport rather than in separate pathways. A pseudogene of this gene has been defined on chromosome 1. Alternative splicing results in multiple transcript variants. [provided by RefSeq, Mar 2014] (NCBI Entrez Gene Database, 9522)
Link: http://www.ncbi.nlm.nih.gov/gene/9522
